# chemical compound accumulation: increased (GTP)

Organism: Saccharomyces cerevisiae S288C
Source: Saccharomyces Genome Database phenotype annotations

Genes whose perturbation gives this phenotype (2):
- RPO21 (DNA-directed RNA polymerase II core subunit RPO21): reduction of function, classical genetics, increased guanosine-5′-triphosphate (GTP) levels relative to wt PMID:38177677
- CDC48 (AAA family ATPase CDC48): conditional, classical genetics, 1.6-fold increase in GTP relative to wt PMID:36761826

Parent terms: is a chemical compound accumulation: increased
